Phenylketonuria
Homo sapiens, Enrichr library Rare Diseases AutoRIF Gene Lists

Set type: genes associated with a disease
Resource: https://amp.pharm.mssm.edu/geneshot/

Genes (111):
ABO ACADM ADA AFP ANKAR APOB APOE APP ARC ATR BAD BDNF BIK BOLL BRCA1 BTD C2 C3 C6 CA1 CA2 CA3 CAD CARS1 CAST
CBS CD4 CFP CFTR CGA CHAT CIC CIT CNP COIL COL1A1 CTNS DCC DMD DNAJC12 EFS EMD FAH FAIM FAS FLG G6PD GAL GALT GCH1
GFAP GPT HNF1A HNF1B HP HRC IGF1 ITCH KIT KLF4 KY LAT LPP MAG MAK MAL MARCO MBP MCC MSC MTHFR NIPSNAP1 NUCLEOLIN OTC PAH
PAM PCBD1 PCNA PGD PGM1 PHC1 PIP PKD2 POMC PRC1 PRKN PRL PTH PTS QDPR RAC1 REN RHO RHOA SCD SLC7A5 SNAP25 SOX2 SPR TAT
TCTA TERT TF TG TLE5 TNF TPH1 TPH2 TTR TYR UBC
